Organism: Homo sapiens
Source: miEAA, HMDD precursor

microRNAs (5):
hsa-mir-222, hsa-mir-483, hsa-mir-223, hsa-mir-186, hsa-mir-21

microRNA set: Acute Peritonitis
